Organism: Homo sapiens
Source: ChEA3 tissue library, prostate
Content: genes co-expressed with the factor in samples of this tissue

Co-expressed genes (300):
LYZL4, AC092162.2, AC108032.1, RP4-775D17.1, RP11-548N1.1, MTCO1P54, OR2M4, GLULP6, RPS29P6, RP11-107G24.3, AC104306.1, AC110754.3, MTND3P5, RP3-435K13.1, AC007559.1, AC016717.1, RP11-6C10.1, CFAP141, RPL23AP92, OR2L3, RP11-393M18.5, RP11-88L20.1, ATP6V0E1P2, RP11-423F24.3, DYNLT3P2,
RP11-136C24.1, AC018867.1, SLAMF6P1, RP11-32P22.1, AC083855.5, AC068135.1, PTGES3P2, AC074290.1, GHC-210E9.2, UBBP2, ECEL1P1, AC098828.3, MTND4LP14, PCED1CP, SNRPFP4, RP11-815I22.1, RP11-564A8.8, NRBF2P2, FDPSP1, SULT6B1, RPL5P7, NDUFA3P3, AC066692.3, AC114760.1, CTD-2342N23.2,
RP11-341N2.5, RP11-537E18.1, OSTCP2, MTND6P24, SETP9, DPPA3P1, OR2L9P, KB-1592A4.16, IL19, UQCRBP2, KRT18P52, RP11-466F5.4, NPM1P48, AK2P2, CTD-2272D18.2, HNRNPA1P47, RP4-612B18.1, AC093162.3, TAF13P2, ABCG8, RP11-134C1.1, C2orf66, AC013399.3, SETP8, PGAM1P4,
TMSB10P1, AC017078.1, RPL23AP60, OR2T8, MTCO2P17, MTCO3P17, AC008171.1, AC010150.1, MTCO3P43, AC069154.4, OR7E121P, KRT18P17, AC005539.2, NTSR2, AC009303.3, RP11-27M5.1, RP11-68I18.2, SLC22A13, AC073069.2, PPP2R2DP1, RP11-311B14.1, AC009477.7, AC068042.1, RP5-1087E8.2, OR2AK2,
MTND3P17, RP5-926E3.1, SAP18P3, OR7E28P, RPL34P6, CYCSP10, OR2L1P, RP11-55K22.2, RP11-479F13.1, RP11-466F5.3, EEF1B2P7, RPS7P3, SEC13P1, GMCL1P2, LIMS4, SULT1C2P2, MTND5P18, MTCO2P16, OR2T32P, AGPS-DT, MYL6BP1, MTND5P30, ASS1P2, ENTR1P2, RP4-800M22.4,
KRT18P39, RP11-277B15.1, COX6CP14, RPS15AP12, AC074117.13, SNX18P4, RP11-173A6.2, PHB1P11, MTATP6P16, FCRL4, MTATP6P17, CDKL4, LYG2, OR2L8, AC007256.5, AC094019.4, AC092664.1, FAM228A, RP11-690I21.1, FTH1P3, VWC2L, FO538757.2, FUCA1P1, MTND5P21, RP11-586E1.1,
AC017083.2, LYARP1, RP11-363I22.3, OR2L6P, NBPF5P, AC079248.1, POLHP1, AC009336.19, MTND4P26, NECAP1P2, MTND5P35, RPL21P32, MTND3P2, RP11-439E19.6, MTATP6P26, PDCL3P6, RP11-267J23.1, RP11-448G4.2, BANF1P4, RP11-760D2.13, AC073410.1, UBE2D3P2, AC092641.2, LDHAP2, LCE5A,
AC064836.3, SPMIP3, KRT8P15, RP11-291L19.1, MTND5P14, HSD3BP2, RP11-739N20.3, ARPC3P2, AL132640.1, GPR62, ADORA2BP1, EEF1A1P32, CIMIP6, RP11-415K20.1, FAM194C, TPMTP2, CLK3P2, AKR7A2P1, AC073415.2, AC006994.1, RDH8, AC108463.2, LEFTY1, RP11-426K3.1, RPL18AP7,
TGIF2P1, SLC22A14, RP11-365O16.5, RP11-136C24.3, USP29, RP11-421N8.1, PLGLA, RP11-488L18.6, RPL23AP36, GAPDHP20, RP11-512G4.1, RP5-934G17.6, AC007279.2, RPL36AP13, RP11-395P16.1, AC017079.4, RP13-1056D16.2, CPO, RP5-935K16.2, AC007387.2, RP11-629F19.1, AADACL3, RP11-488L18.3, OR2L2, WASF4P,
OR2L13, RP1-102G20.4, RP11-203F10.6, RP11-565J7.1, ECEL1P2, RP4-631H13.4, RPL21P33, AC021016.7, AC114812.9, RP11-353H3.1, OR13Z2P, GABRR1, RPS17P8, AC109829.1, AC067945.3, AC092798.2, RP11-46A10.8, SEPTIN7P9, ARSF, RARS1P1, RP11-77O7.1, AC105402.2, NHLH1, AC105402.3, DAP3P1,
AC006461.2, HDAC1P2, RP11-562I5.2, WDR64, MTCO1P17, DUTP6, RPL5P10, RP4-800M22.2, RP11-29H23.7, RP11-275I14.2, RPSAP12, TRIM67, CLDN6, ERICH2, GS1-304P7.2, PDC, AC007389.1, DNAJC19P5, SPATA46, RPL39P18, SCN5A, NXPH2, AC067940.1, ADCY10, RP11-287D1.3,
CTA-253N17.1, RPL23AP23, CHCHD2P5, CCR9, SSX5, MICOS10P3, AC093850.1, CTA-215D11.4, IQCF1, RP11-108F13.2, MIX23P3, GPR75-ASB3, MTND5P9, PROKR1, AC097523.3, RP11-122G18.7, MTND5P27, GDI2P2, MTCO1P21, PGBD4P8, RP11-466F5.9, AC005042.2, RP11-378J18.6, RP11-349N19.2, AC121251.1

Transcription factor: FOXE3 (forkhead box E3)
